# microglial cell

Organism: Danio rerio
Source: ZFIN single-gene phenotypes, by affected structure or process
Aspect: zebrafish anatomy

A central nervous system macrophage found in the parenchyma of the central nervous system.

Genes whose perturbation gives this phenotype (34):
- dock8 (dedicator of cytokinesis 8): (lysosome decreased functionality) dock8<szy104/szy104>; hkz15Tg (AB) ZDB-PUB-220819-1
- npc1 (Niemann-Pick disease, type C1): (cell projection decreased amount) zh901Tg/zh901Tg + CRISPR6-npc1 + CRISPR7-npc1 + CRISPR8-npc1 ZDB-PUB-241006-5; (cell projection decreased amount) i149Tg/i149Tg; i186Tg/i186Tg + CRISPR6-npc1 + CRISPR7-npc1 + CRISPR8-npc1 ZDB-PUB-241006-5; (cholesterol storage increased occurrence) i149Tg/i149Tg; i186Tg/i186Tg + CRISPR6-npc1 + CRISPR7-npc1 + CRISPR8-npc1 ZDB-PUB-241006-5; 1 more
- il34 (interleukin 34): (decreased amount) WT + CRISPR2-il34 ZDB-PUB-190216-3; (decreased amount) il34<re03/re03> ZDB-PUB-190216-3; (decreased amount) il34<re03/+> ZDB-PUB-190216-3; 1 more
- gch1 (GTP cyclohydrolase 1): (spatial pattern) gch1<zf3631/zf3631> (AB) ZDB-PUB-211211-8; (microglial cell activation increased process quality) gch1<zf3631/zf3631> (AB) ZDB-PUB-211211-8
- nlrc3l (NLR family, CARD domain containing 3-like): (decreased amount) nlrc3l<hkz6/hkz6>; hkz05tTg; nz50Tg ZDB-PUB-190707-2
- spi1b (Spi-1 proto-oncogene b): (absent) WT + MO1-spi1b ZDB-PUB-140606-5; (absent) WT + MO1-spi1b ZDB-PUB-080602-17
- sgsh (N-sulfoglucosamine sulfohydrolase (sulfamidase)): (vacuole increased amount) sgsh<mnu301/mnu301> (TU) ZDB-PUB-210603-38; (microglial cell activation increased process quality) sgsh<mnu301/mnu301> (TU) ZDB-PUB-210603-38
- npc2.1 (NPC intracellular cholesterol transporter 2, tandem duplicate 1): (cell projection decreased amount) i149Tg/i149Tg; i186Tg/i186Tg + CRISPR1-npc2.1 + CRISPR2-npc2.1 ZDB-PUB-241006-5; (cell projection decreased amount) zh901Tg/zh901Tg + CRISPR1-npc2.1 + CRISPR2-npc2.1 ZDB-PUB-241006-5
- gpr137ba (G protein-coupled receptor 137Ba): (lysosome increased size) gpr137ba<st119/st119> (TL) ZDB-PUB-190501-6
- csf1rb (colony stimulating factor 1 receptor, b): (decreased amount) csf1rb<re01/re01>; gl22Tg; s898Tg; sd5Tg ZDB-PUB-201212-14; (decreased mass density) csf1rb<re01/re01>; gl22Tg; s898Tg; sd5Tg ZDB-PUB-201212-14; (decreased amount) csf1rb<re01/re01> ZDB-PUB-180802-9
- csf1a (colony stimulating factor 1a (macrophage)): (decreased amount) WT + CRISPR2-csf1a ZDB-PUB-190216-3; (decreased amount) csf1a<re05/re05> ZDB-PUB-190216-3
- arrb1 (arrestin, beta 1): (cell body increased size) zf147Tg + MO1-arrb1 ZDB-PUB-150912-14; (cell body increased volume) zf147Tg + MO1-arrb1 ZDB-PUB-150912-14; (cell body increased size) zf147Tg + MO3-arrb1 ZDB-PUB-150912-14; 4 more
- eif2b3 (eukaryotic translation initiation factor 2B subunit gamma): (decreased amount) eif2b3<ck156a/ck156a> ZDB-PUB-210202-2
- mrc1b (mannose receptor, C type 1b): (decreased amount) WT + CRISPR1-mrc1b ZDB-PUB-190216-3
- havcr1 (hepatitis A virus cellular receptor 1): (decreased amount) WT + CRISPR1-havcr1 ZDB-PUB-190216-3
- alox5ap (arachidonate 5-lipoxygenase activating protein): (decreased amount) WT + CRISPR1-alox5ap ZDB-PUB-190216-3
- hcst (hematopoietic cell signal transducer): (decreased amount) WT + CRISPR1-hcst ZDB-PUB-190216-3
- eif2b5 (eukaryotic translation initiation factor 2B subunit epsilon): (proliferative) eif2b5<zc102/zc102> ZDB-PUB-201212-20
- csf1ra (colony stimulating factor 1 receptor, a): (decreased amount) csf1ra<j4e1/j4e1> ZDB-PUB-201212-14; (decreased amount) csf1ra<j4e1/j4e1> ZDB-PUB-180802-9; (decreased amount) csf1ra<j4e1/j4e1> ZDB-PUB-120412-13; 2 more
- vps16 (VPS16 core subunit of CORVET and HOPS complexes): (lysosome increased amount) gl22Tg + CRISPR1-vps16 ZDB-PUB-210504-13; (morphology) gl22Tg + CRISPR1-vps16 ZDB-PUB-210504-13
- gba1 (glucosylceramidase beta 1): (increased accumulation optic tectum) gba1<sh391/sh391> ZDB-PUB-190416-4; (increased accumulation cerebellum) gba1<sh391/sh391> ZDB-PUB-190416-4; (vacuole increased amount) gba1<sh391/sh391>; sh425Tg (TL) ZDB-PUB-150918-13; 2 more
- xpr1b (xenotropic and polytropic retrovirus receptor 1b): (decreased amount) xpr1b<st87/st87> ZDB-PUB-140917-11; (decreased amount) xpr1b<st89/st89> ZDB-PUB-140917-11
- rraga (Ras-related GTP binding A): (phagolysosome increased size) rraga<st77/st77> ZDB-PUB-160118-4; (lysosome organization process quality) rraga<st77/st77> ZDB-PUB-160118-4; (cell projection decreased branchiness) rraga<st77/st77>; gl22Tg/gl22Tg ZDB-PUB-220901-6; 8 more
- il1b (interleukin 1, beta): (lysosome decreased amount) il1b<phk2/phk2> ZDB-PUB-220715-2
- clcn7 (Cl-/H+ antiporter 7): (apoptotic process increased process quality) clcn7<st167/st167>; gl22Tg (AB/TL) ZDB-PUB-240201-1
- irf8 (interferon regulatory factor 8): (absent) irf8<st95/st95> ZDB-PUB-150124-3; (decreased amount) WT + MO1-irf8 ZDB-PUB-101122-11
- flcn (folliculin): (decreased amount) flcn<st127/st127> ZDB-PUB-220901-6; (spatial pattern) flcn<st127/st127>; gl22Tg/gl22Tg ZDB-PUB-220901-6; (lysosomal lumen acidification increased occurrence) flcn<st127/st127> ZDB-PUB-220901-6
- rnaset2 (ribonuclease T2): (morphology) rnaset2<sh532/sh532> ZDB-PUB-200403-184; (apoptotic cell clearance decreased process quality) rnaset2<sh532/sh532> ZDB-PUB-200403-184; (vacuole increased size) rnaset2<sa138/sa138>; zf149Tg ZDB-PUB-200422-132; 4 more
- vps41 (VPS41 subunit of HOPS complex): (lysosome increased amount) WT + CRISPR1-vps41 ZDB-PUB-210326-10; (swollen) WT + CRISPR1-vps41 ZDB-PUB-210326-10
- hexb (hexosaminidase subunit beta): (lysosome morphology) hexb<re04/re04> ZDB-PUB-190530-9; (lysosome increased size) WT + CRISPR1-hexb ZDB-PUB-190530-9
- slc37a2 (solute carrier family 37 member 2): (increased size) slc37a2<t30301/t30301>; zf148Tg; zf149Tg ZDB-PUB-190319-1; (ganglioside galactosyltransferase activity decreased occurrence) slc37a2<t30301/t30301>; i149Tg/i149Tg; i186Tg/i186Tg ZDB-PUB-241006-5; (increased size) slc37a2<t30301/t30301> ZDB-PUB-190319-1; 8 more
- clec16a (C-type lectin domain containing 16A): (autophagosome increased amount) gl22Tg + CRISPR1-clec16a ZDB-PUB-221221-4; (lysosome increased amount) gl22Tg + CRISPR1-clec16a ZDB-PUB-221221-4
- lrrk2 (leucine-rich repeat kinase 2): (decreased amount) lrrk2<tud113/tud113> ZDB-PUB-210914-13
- mcoln1a (mucolipin TRP cation channel 1a): (late endosome increased size) mcoln1a<hkz13/hkz13>; hkz04tTg ZDB-PUB-190322-16; (has extra parts of type microglial cell vacuole) mcoln1a<hkz13/hkz13> ZDB-PUB-190322-16; (has extra parts of type microglial cell late endosome) mcoln1a<hkz13/hkz13>; hkz04tTg ZDB-PUB-190322-16; 2 more

Identifier: ZFA:0009077
Synonyms: microglia
Parent terms: is a macrophage
